Organism: Danio rerio
Source: FishEnrichr library GO Biological Process GeneRIF Predicted zscore
Set type: genes predicted for the term from their co-expression with genes already linked to it

Genes (91):
nme2a elovl4b pax6b asb11 mdka lbr hes1 opn1lw1 apela vsx2 selenoh yap1 snu13b inhbb smo itga8 rac1a tfap2a sox5 ajuba fgfr2 ddx39ab tox guca1ab.1 arxa
fabp7a s1pr1 fezf2 ewsr1a pbx4 pcna etv5b ntn1b dld tbx16 dla her8a ascl1b amotl2a nr2f1a sox11a nipblb vsx1 rax elavl1a dbx1b dkc1 slc43a1a boc gatd3l
ybx1 tcf7l1a cxcr4a gpc4 pcdh18b stm mych cdkn1ca fbl hey1 atoh1a hs3st3l id1 sox4a pax6a sox19a hdac1 igf2bp1 notch3 gbx2 etv4 sfrp1a nrl ndrg1b sae1
rho sox2 leo1 six3b dvl2 fzd7a slc6a9 vox pou5f3 slc1a2b ascl1a tfap2c ccnd1 smarca4a fscn2b carm1

Gene list: inner ear auditory receptor cell differentiation (GO:0042491)
